# PKAalpha

Organism: Homo sapiens
Source: KEA3, NetworKIN library
Content: substrates predicted by NetworKIN

Predicted substrates (1228):
SETX, GSK3A, CP, ADCY6, CYP19A1, BRD3, GFPT2, RAPGEF2, VCPIP1, SPECC1L, GRK2, SLC2A2, POU3F2, AMFR, SYNE2, STAMBP, PI4KA, CIITA, GRIA4, SF1, MED1, GYS2, CYP2C18, NCOA5, PPP1R12A,
AANAT, ADCY1, SYTL4, TUBGCP3, FOXP4, PKMYT1, BCL2L11, HSP90B1, DUOX1, CDK12, CDC25B, HERC4, ERCC6L, TMEM131, SSH3, SPIN1, STK32C, MDC1, STIM2, TAOK1, HIRIP3, ERF, LRRFIP2, SOX9, MATR3,
MKI67, TPPP, SORBS3, DSN1, CSK, ZFP36L2, TBK1, CASP9, TFCP2, TSLIG2, ZNRF1, SCLT1, TJP2, NAB1, TUBB3, U2AF1, KRT5, DCK, ANXA1, LUC7L3, AIFM1, COPE, POLDIP3, MAP3K20, HPS5,
ADRB2, WWC3, IL2RA, CLASP1, MC2R, CHERP, PPFIA1, PRKD2, SAP30, STX12, GAB2, SMC5, FNBP1L, THEMIS2, LCP1, MBP, MEF2D, NET1, MEPCE, ABCA1, KCNAB2, RFFL, PKP4, CLN3, CACNB4,
SDCBP, AFF4, EIF4B, ZNF224, ILKAP, ZNF318, IRS1, PLPP6, GAD1, ATAD5, RAD54L, PANK2, FAM110A, HASPIN, BAD, PRKCG, SERPINF1, PRL, PRKAG2, KAT6A, RCC2, WT1, TUSC2, PIGB, SSR3,
RPL34, ANAPC1, SEPTIN3, MAN2C1, PSEN1, QARS, TGFB1I1, HSF1, MTFR1, CDKN1B, RALA, ATP6V0A2, TPH1, SPTBN2, FOS, KIF2C, ARHGAP11A, RBM15B, EIF3D, CHRNA4, COL4A3, NAB2, ANKRD34A, IRF2BPL, ATF1,
GPSM2, LLGL1, AKAP12, ADD3, TNS1, EPS15, PAPOLG, CD44, ZNF518A, SDC2, EVI5, ITGB4, CHD2, SART1, FGD1, MIEF2, ABCA12, NDUFA7, SPP1, CD2BP2, LEO1, ZC3H14, CIC, SASH1, KCNMB4,
KRT14, KRT17, NEFM, TAL1, UBD, AHNAK, SNRK, MAP3K7, SLC2A4, TRIT1, EPB41L2, USP34, MAPKAP1, SHCBP1, MAP7D3, TRA2A, NRIP1, VASP, ARAF, ITGB3BP, PER2, IWS1, PLAU, SH3RF3, FAM53C,
BMP2K, ADGRB2, CCNY, PDE8B, BCORL1, WDFY3, SYN1, RSRC1, MDH1, LYAR, MAP1B, SCAP, RASGRF2, HSPB6, SGIP1, CLDN12, XRCC6, PPP1R1C, SCAND1, ATP1A1, AURKA, RNF8, ZFHX3, STK11IP, PPP1R3A,
YWHAZ, UBE4B, FBXO41, SEPTIN1, RCHY1, CTNND1, ELAVL3, ZC3HAV1, CYP2B6, ADD2, SRSF11, PRP4K, PDCD11, PHC2, CHRNA7, FOSL2, INTS1, KCNJ11, PLEC, SMAD3, DMXL2, TUBB4B, CACNA1S, GLCCI1, SCAMP3,
RB1, PDLIM4, MYO1E, MAP3K1, H4C16, RYR2, UTP14A, EPB41L3, TOPBP1, SUPT7L, PRKAR2B, POU2F3, SAFB2, GTF2I, RUBCNL, PARD3, CTBP1, GRIN2C, EIF3A, KANK1, PRKAA2, CHD7, RPS6KA3, RGCC, CFTR,
CDC25C, OSBPL1A, CROCC, LIG3, RIF1, MAP4, TACSTD2, SRGAP3, CDC42EP1, SETMAR, GRK7, ZFP91, NFATC2IP, BRPF3, SLK, CIT, PBX2, LARP1, HAND1, ZC3H11A, PLXNB1, IRF2BP2, BCOR, ABCB1, CYP1A1,
PRR7, CDK13, ZFR, KRT6A, HDAC1, SETD1A, GNA12, CCNB1, ARFIP1, HSPB1, CABP4, RALGAPA2, MIP, CAMK2D, HNRNPA1, HMGN3, SI, ZRANB2, PI4KB, ARFGEF1, CDCA8, PPP1R16A, SGTB, RNF31, DAPK2,
DDB1, SIK1, NUAK1, YWHAH, NFE2, MYO18A, SBF1, CLUH, RASSF1, ROCK1, TNR, MAP4K5, PLXNA4, CCR7, MORC3, PITPNB, PTK2B, CLDN5, FLG2, TRMT1L, CDCA5, CCNB2, SLC9A8, SNAP25, CDKN1C,
REM2, SAV1, SIPA1L3, RASGRF1, H1-2, MAP3K19, GRIN2B, STMN2, SGPP1, PDE4B, PAK5, RUNX2, KDM5B, CASS4, ZNHIT3, NUSAP1, CCDC120, AR, PRKD3, U2AF2, UTP18, TDRD5, NEDD4L, CDC42EP3, LRP2,
CSF1R, MELK, TSPYL2, PRKAB1, NCBP1, ATXN1, MN1, EPB41L1, CBX8, CASR, ITPR2, EP300, RGS4, DR1, CHMP7, NFATC2, PLK1, RHPN2, ACACB, DUSP9, FOXP1, SLTM, PHACTR1, TOR1AIP1, PPP1R9B,
DDX20, DRD2, PTPN3, SCAF4, PDCL3, MAP7, SRI, KANK2, AMIGO1, MAPK8, KRT6C, SLC1A5, FBXO42, CAST, KLC2, RASGRP3, RPH3A, HSP90AB1, MLLT10, CDR2L, PRKAR2A, ABLIM3, WAC, CAVIN1, PAK6,
NDC80, IFNAR2, SLC75A1, SSX2IP, HUWE1, PML, PFKFB3, ATP11C, ARID4B, APC, HCFC1, ATR, MOCOS, DOCK2, PIK3R5, INSR, SLAIN2, CABLES1, NOS1, ZNRF2, PHF3, ZNF169, SNAPIN, CETN1, DLG5,
AEBP2, KCNH2, SPEF2, CAV1, MYO1F, KNG1, SCAF1, P2RY2, ARHGDIA, TRPS1, ATP12A, RGS3, KCNQ1, PDLIM5, MOS, E2F7, SPAST, ACLY, GABRB1, LUC7L2, PPP1R1B, RELL1, ERRFI1, RPRD2, RPS6KA5,
KDM3A, GPATCH8, MLPH, COL27A1, RIN2, DEPDC1B, RBM8A, HAS1, CEBPB, NCOR1, C2CD5, MTUS1, BRWD3, CDKN2A, CENPC, PCM1, PRPF38B, CAD, CREBBP, RARA, RBBP5, PFKFB2, SHE, FRY, MTSS1,
ATL2, PAG1, PSMG1, HNF4A, KIF17, PLCB3, SLCO1B3, SLC4A7, PTPN21, MPIG6B, HSP90AA1, ATG16L1, PIK3CD, SPEN, PPFIA3, ETV6, ZMYM4, PDE3A, RBM14, WNK4, MAST2, SFN, KIAA1671, ZFC3H1, PIP5K1C,
PRDM2, CTR9, LAMC2, DHX30, S100A13, NUCB1, HABP4, RB1CC1, EXOSC2, HMGN5, ATG4C, FMNL1, MAP9, PREX1, PER1, GAK, MED14, LUC7L, RBL2, SLC9A3, TH, AC012652.1, DMWD, CARMIL1, FETUB,
INHA, CHCHD3, ARHGAP22, HOXB7, BAZ1B, GRAP2, KIF14, PRICKLE1, UVRAG, KCNU1, TRA2B, SUPT6H, SYN3, GRWD1, NES, ALOX5, ZNF687, CLDN3, RASIP1, LUZP1, ADRB1, DPF2, RUBCN, RPL3, OSBPL11,
FLNB, ZNF326, EIF4ENIF1, IRS2, OCIAD1, GTSE1, SCARF1, GTF2E1, HLTF, FXYD1, TSC2, VIPR1, KLHL42, CAPN1, TUBB2B, SENP6, LEMD2, MPLKIP, SUGP2, CLNS1A, FGFR3, PRPF38A, LRRFIP1, ARK2N, SYTL1,
FAM171A1, GRIN2A, ARHGAP29, CDK16, PRICKLE2, STXBP5, TAB2, ARHGEF17, POLR2A, MCM7, TEAD1, TJP3, BCAS3, SRSF10, GCFC2, SLC20A2, LRPAP1, DSP, CNP, PKP1, ASPM, WASHC2C, DYNC1LI1, TRPV1, KNL1,
TPH2, SEPTIN8, HSPB8, NCAPD2, STK10, SLC23A2, NSD2, CYBRD1, SYT12, CDK17, PPHLN1, INA, DUSP16, POLH, AATF, CENPU, THOC5, ARHGAP21, TNS3, TDP1, NDUFA1, CNOT12, HES1, HDAC8, BCAR3,
RNPS1, TACC3, MCM2, GRIK2, PATL1, SPTBN4, NHS, TRIM29, GOLGB1, CUL5, PPP1R13L, ARFGEF2, RBM5, BAG3, STAR, PHLDB1, RANBP2, TRPC6, ARID4A, NF2, SLIRP, MAP2, TRPC3, RPS6, RTN4,
RAB11FIP5, SRRM2, LIMCH1, AQP1, MLXIPL, PDE7B, SUFU, CLK4, PTGER4, SPAG9, CENPE, MAPK8IP1, MARK1, KCTD5, IL1A, CERT1, RYR1, GPR162, RBM15, EVI2B, TRIM3, SIT1, PPP1R1A, LMNA, WDR7,
WDR4, SAP130, TRPM7, CLK3, AGAP1, KIT, ZNF106, INPP5E, WASF2, SETD2, NOLC1, CAMKK2, PIGR, ZYX, ALS2, MYC, FLII, GRIN2D, CTNNB1, KCNK2, C5AR1, KIF13B, CAMK2B, TP53I3, KRT16,
MYOM2, RMDN3, FRA10AC1, CYP2E1, GBF1, SRSF3, DUSP7, LATS2, THRAP3, TBC1D4, KRT8, DNAJC5, ANKS1A, AURKB, CUL4A, FOSL1, KRT1, CCAR1, CAPN2, RPSA, HEPH, ZNF512B, SH2D4A, PRRT3, PDE3B,
CREB1, NELFA, MIDEAS, SPTBN1, FRMD4B, TXLNG, DENND1A, MIB2, GLYR1, ELOA, RAP1A, AP3D1, MZF1, HNRNPD, ARPP19, GABBR2, BNIP2, CD2AP, MEGF10, KCNN4, SRGAP2, AURKC, ATRX, SMC1A, ADGRB3,
CORO1B, ANP32B, ANLN, YWHAB, PRKD1, GUCY1A1, SAFB, RBM10, URI1, PDE4A, PLIN1, CGN, DLGAP1, WARS1, DNTTIP2, AC137834.1, FGF2, CACNG2, GYS1, BX276089.2, MCAM, NLGN2, ASCL1, EPS8, CASP2,
PPP2R5C, PRKCQ, PLCB2, EN2, ZC3H18, KCNK3, ANKRD27, PLEK, ZFP36L1, SLC39A10, KDM3B, GRIA2, GJA1, DGAT1, CARD11, VTN, LRRC41, ATG9A, TGM1, TP53RK, CBX5, SLC24A2, PDE1B, DNMT3B, NHERF1,
SLC22A7, RIMS3, MGMT, NCAPH, CEP170, TYW3, MICALL1, MYLK, RPN1, RRAD, TNFRSF8, ITSN1, GLI1, KIAA1217, CALD1, TNIK, CASP1, ACACA, SLC43A2, NDUFS7, PRKAR1A, ADGRG2, TP73, AC011498.3, TNNI3,
CTPS1, NIFK, SPECC1, GTF3C1, BLNK, MIR1236, BMPR2, SP1, GGA2, ADRA2A, ZNF689, AC005393.1, AMOTL1, ETV5, SCN5A, EZH2, BCR, RGS12, EEF2K, FRYL, RPL23, NOL8, TTK, MAP7D1, LIMK1,
SCML2, PNN, SOX5, LPP, PFKFB1, BRAF, DDX23, ABLIM1, TRIM28, BTK, RPL5, DPYSL2, SLC1A2, ARHGAP5, UBA1, TFAP2C, CBX3, GLUL, EGFR, AQP2, SKA1, TACC2, HOOK3, CLASRP, CHD4,
MYF6, GMFB, MTMR10, TFAP2B, CACNB2, DDX47, MTMR3, GOLGA5, PARL, CDK6, NOS3, GJD2, H1-3, BBX, NCF1C, PAH, SCN2A, RAF1, PPP1R18, SVIL, NCOA3, TBC1D9, DLGAP3, RBM27, LYST,
KCNJ13, EPN1, AHNAK2, DNM1L, PTS, GPBP1L1, PHLDB2, TP53BP2, GLUD1, METTL3, PWP2, GFAP, DOCK6, SCAF11, PRKDC, SRRM1, PRKCD, WDR44, JMJD1C, OPTN, EMD, COBL, USF1, RGS18, IQSEC1,
ALYREF, PTPN5, FANCD2, ZCCHC17, AKAP4, CWC22, PITPNM3, UBR5, KLC4, REM1, TNK1, NCK1, CHAF1B, SORBS1, FNBP1, POU5F1, WNK1, BEGAIN, AICDA, CCND1, EZR, TGM2, RACGAP1, RBM17, EPS8L2,
GTF2F1, KLF3, CDC42EP4, IQGAP3, OSMR, NIBAN1, UBE2J1, SNX3, MINK1, BCLAF1, IFIT2, TRAK1, ELF3, IGF1R, STARD8, MEP1B, CLIP1, DBR1, ITGA4, PRKACA, ESR1, SUDS3, PGBD1, POLR1F, PTPN12,
LARP4B, DLGAP5, SLC12A1, KIF7, TJP1, CPSF1, PITPNM2, SH3RF1, MBD3, SLC3A2, PIP5K1B, KIF11, LARP7, GRM5, SLC12A4, UBE2T, WDR33, NDRG1, VPS35, SNX1, RAPGEF6, PPP1R8, GATA4, HPD, SHTN1,
NUP214, TBC1D15, MYPN, ITPR3, RTKN, DUS3L, FBXO28, FHOD1, CBLL1, RAI14, TP53BP1, CACNA1H, PLEKHA6, MAP3K2, NSFL1C, SMARCC1, SLC12A2, RSF1, DNAJC9, RELA, SRF, PDE5A, GNA13, RPS6KA4, EHBP1L1,
FAF1, VIM, PGM5, WEE1, STK11, NUP133, DOCK1, RHOA, SON, GUCA1B, RPL13, DESI1, MPHOSPH8, KDELR1, TOP2A, CETN2, PLXDC2, EBAG9, MC4R, GEM, JPH1, ARHGEF6, EHBP1, VCP, FCHO1,
HERC1, CABLES2, KIF1C, C3, FEZ1, IRX6, CTTNBP2, XRN2, ZFP36, NF1, RAP1B, VAMP2, CSNK1D, SIK2, TPR, STARD13, YAF2, PRRC2A, GRM3, IL1RAP, PPM1H, TUBB2A, CLEC16A, PAK4, KCNN2,
NCOR2, IGDCC4, SLC14A2, PARP12, HEATR1, CUX1, ESPL1, DCP1A, DDA1, CHAF1A, PLEKHG1, MKNK2, BSN, PDE4C, GJC2, H1-4, SPN, CCNT2, PHC3, TUBB4A, PKN2, KMT2A, SCYL2, DTL, KCNJ1,
CORO7, PIN1, TEX2, ARHGAP17, MYO5A, PDPK1, KRT2, BCL2, HELZ, LMNB1, RIMS1, PDE4D, CHGB, GJB1, KIF4A, XPO1, PITPNM1, TCF7L2, STK24, SQSTM1, HRH1, PLEKHO2, PHKA1, PCNT, MIIP,
CFL2, PALM, GRIA1, RAB11FIP1, SUPT16H, SYNC, WRNIP1, ARHGEF7, FSIP2, SNX2, SRC, JUP, KIF23, MVD, DMTN, NR1H3, MCOLN1, FRMD8, GRM2, MAP3K8, CDCA3, PLD1, SLC16A1, CACNB1, NEK9,
IL16, SNRNP70, KLHL25, PDE8A, MAP1S, ARHGEF12, GOLGA3, GNMT, KIF13A, TMX3, APOBEC3G, MTSS2, FRAT1, CDC23, INCENP, PIKFYVE, LIPE, SRBD1, GRM7, FLNA, ADGRL3, ACIN1, ITPRID2, PDE11A, MAST1,
DKC1, SH3BP5L, ZHX2, NOP56, PYGL, DENND4A, PXN, IQGAP1, VEPH1, SGSM3, SF3B2, U2SURP, BRCA1, ENAH, DIDO1, DAP3, TET2, FLNC, CDC25A, PKD1, SLC9A7, CASKIN1, CLIP2, MAPK3, PPP1R16B,
PSMA5, RASA3, PHKA2
